Organism: Mus musculus
Source: Mouse Genome Informatics, Mammalian Phenotype annotations of single-gene genotypes

Genes whose perturbation gives this phenotype (3):
- Cebpb (CCAAT/enhancer binding protein beta): Cebpb<tm1Vpo>/Cebpb<tm1Vpo> PMID:7744000
- Cxcr5 (C-X-C motif chemokine receptor 5): Cxcr5<tm1Lipp>/Cxcr5<tm1Lipp> PMID:8978608
- Nfkb2 (nuclear factor of kappa light polypeptide gene enhancer in B cells 2, p49/p100): Nfkb2<xdr>/Nfkb2<xdr> PMID:12391023

Further genes annotated to more specific terms (105):
Abcc10, Abl1, Ahr, Asl, B3gnt5, Bank1, Bcl3, Bcl6, Becn1, Bhlhe40, Btk, C3, C4b, C5ar1, Cd19, Cd209a, Cd28, Cd37, Cd40, Cd40lg, Cd84, Cd86, Cdh17, Cr2, Cxcl13,
Cyp19a1, Def6, Diaph1, Dock8, Efhd2, Esr1, Fam76b, Fas, Fcamr, Gabpb2, Galnt1, H2-Ab1, Icos, Icosl, Igh, Ighm, Ikzf1, Ikzf3, Il21, Il2rg, Irf4, Itfg2, Lat, Lax1, Lgals9,
Lta, Ltb, Ltbr, Mad2l1, Mapkapk2, Mefv, Mir146, Mir155, Mitf, Mybl1, Ncf2, Ncoa3, Nfatc2, Nfkbia, Ociad1, Pgap3, Pi16, Pik3cd, Pkn1, Pld4, Polb, Pou2af1, Prkcd, Ptpn22, Rarres1,
Rel, Rgs1, Rgs13, Rragc, S1pr2, Scarf1, Sema4d, Sh2d1a, Sharpin, Slc7a7, Socs1, Spib, St3gal2, St6galnac2, Tcirg1, Terc, Tlr7, Tnf, Tnfrsf11a, Tnfrsf13b, Tnfrsf1a, Tnfrsf21, Tnfsf13, Tnip1, Tradd,
Traf2, Traf3ip2, Trip10, Tyrobp, Vav2

Phenotype: abnormal spleen secondary B follicle morphology
any structural anomaly of the nodules of antigen-activated, differentiating B cells, follicular dendritic cells, antigen-presenting T cells and macrophages in the spleen white pulp
Identifier: MP:0008472
Synonyms: abnormal splenic secondary B cell follicle morphology
Parent terms: is a abnormal spleen B cell follicle morphology
Child terms with annotated genes: abnormal spleen germinal center morphology (106); abnormal spleen B cell corona morphology (2)
